# Meningeal Melanoma

Organism: Homo sapiens
Source: Harmonizome dataset DisGeNET Gene-Disease Associations
Set type: disease
Association: gene-disease associations curated from genetic association studies
Measurement: genetic association by data aggregation from genome-wide association and other genetic association studies

Genes (21):
ACKR3 ADRA1A ADRA2B BRAF BRS3 CXCR6 EDNRA FZD4 GPR151 GPR42 GPRC6A LGR6 LPAR2 LPAR3 MRGPRX1 MRGPRX3 MRGPRX4 NRAS OXER1 SSTR4 TNF

Link: https://www.disgenet.org/browser/0/1/0/C1334386
